Organism: Drosophila melanogaster
Source: Gene Ontology annotations
Aspect: biological process
Evidence codes: IBA biological aspect of ancestor; IEA electronic annotation; ISS sequence or structural similarity; TAS traceable author statement

Genes annotated directly (7):
- 7SLRNA:CR42652 (Signal recognition particle 7SL RNA CR42652): involved in, TAS PMID:6209132
- Srp72 (Signal recognition particle 72): involved in, IEA; IBA
- Srp54k (Signal recognition particle 54k): involved in, IEA; ISS
- Srp68 (Signal recognition particle 68): involved in, IEA; IBA
- 7SLRNA:CR32864 (Signal recognition particle 7SL RNA CR32864): involved in, TAS PMID:6209132
- Sec63 (Secretory 63): involved in, IBA
- Srp9 (Signal recognition particle 9): involved in, IEA; IBA

Genes annotated directly: involved in, IEA (4):
- CG5885 (uncharacterized protein)
- Srp14 (Signal recognition particle 14)
- Srp19 (Signal recognition particle 19)
- SrpRalpha (Signal recognition particle receptor alpha)

Further genes annotated to more specific terms (7):
CG8860, Sec61alpha, Sec61beta, Sec61gamma, Sil1, SrpRbeta, TRAM

GO term: SRP-dependent cotranslational protein targeting to membrane
The targeting of proteins to a membrane that occurs during translation and is dependent upon two key components, the signal-recognition particle (SRP) and the SRP receptor. SRP is a cytosolic particle that transiently binds to the endoplasmic reticulum (ER) signal sequence in a nascent protein, to the large ribosomal unit, and to the SRP receptor in the ER membrane.
Identifier: GO:0006614
Synonyms: SRP-dependent cotranslational membrane targeting; SRP-dependent cotranslational protein-membrane targeting
Parent terms: is a cotranslational protein targeting to membrane; is a protein targeting to ER
Child terms with annotated genes: SRP-dependent cotranslational protein targeting to membrane, translocation (8); SRP-dependent cotranslational protein targeting to membrane, signal sequence recognition (10)
